# Secreted in brain

Organism: Homo sapiens
Source: Human Protein Atlas

Genes (76):
- ADAM23 (ADAM metallopeptidase domain 23)
- ADGRB1 (adhesion G protein-coupled receptor B1)
- AGRP (agouti related neuropeptide)
- ANOS1 (anosmin 1)
- B3GAT1 (beta-1,3-glucuronyltransferase 1)
- BCAN (brevican)
- BTBD17 (BTB domain containing 17)
- C1QL1 (complement C1q like 1)
- C1QL2 (complement C1q like 2)
- C1QL3 (complement C1q like 3)
- C1QL4 (complement C1q like 4)
- C1QTNF4 (C1q and TNF related 4)
- CA10 (carbonic anhydrase 10 (inactive))
- CA11 (carbonic anhydrase 11 (inactive))
- CBLN1 (cerebellin 1 precursor)
- CBLN2 (cerebellin 2 precursor)
- CBLN3 (cerebellin 3 precursor)
- CBLN4 (cerebellin 4 precursor)
- CGREF1 (cell growth regulator with EF-hand domain 1)
- CHL1 (cell adhesion molecule L1 like)
- CLEC19A (C-type lectin domain containing 19A)
- CNTN2 (contactin 2)
- CORT (cortistatin)
- CRB1 (crumbs cell polarity complex component 1)
- CREG2 (cellular repressor of E1A stimulated genes 2)
- CSPG5 (chondroitin sulfate proteoglycan 5)
- DRAXIN (dorsal inhibitory axon guidance protein)
- ENHO (energy homeostasis associated)
- FGF17 (fibroblast growth factor 17)
- FGF3 (fibroblast growth factor 3)
- FGF5 (fibroblast growth factor 5)
- FGFBP3 (fibroblast growth factor binding protein 3)
- FSTL5 (follistatin like 5)
- GALP (galanin like peptide)
- HAPLN2 (hyaluronan and proteoglycan link protein 2)
- HAPLN4 (hyaluronan and proteoglycan link protein 4)
- HSD11B1L (hydroxysteroid 11-beta dehydrogenase 1 like)
- IGLON5 (IgLON family member 5)
- KIAA0319 (KIAA0319)
- LGI1 (leucine rich glioma inactivated 1)
- LGI3 (leucine rich repeat LGI family member 3)
- LGI4 (leucine rich repeat LGI family member 4)
- LUZP2 (leucine zipper protein 2)
- METRN (meteorin, glial cell differentiation regulator)
- NCAN (neurocan)
- NETO1 (neuropilin and tolloid like 1)
- NMS (neuromedin S)
- NPS (neuropeptide S)
- NPTX1 (neuronal pentraxin 1)
- NRCAM (neuronal cell adhesion molecule)
- NRG3 (neuregulin 3)
- NTN3 (netrin 3)
- NTN5 (netrin 5)
- NXPH1 (neurexophilin 1)
- NXPH2 (neurexophilin 2)
- NXPH3 (neurexophilin 3)
- NXPH4 (neurexophilin 4)
- OLFM1 (olfactomedin 1)
- OLFM3 (olfactomedin 3)
- PCDHA6 (protocadherin alpha 6)
- PDYN (prodynorphin)
- PRLH (prolactin releasing hormone)
- PRSS51 (serine protease 51)
- PTH2 (parathyroid hormone 2)
- PTPRZ1 (protein tyrosine phosphatase receptor type Z1)
- RELN (reelin)
- SCG3 (secretogranin III)
- SCRG1 (stimulator of chondrogenesis 1)
- SERPINI1 (serpin family I member 1)
- SLIT1 (slit guidance ligand 1)
- SLITRK1 (SLIT and NTRK like family member 1)
- TAFA1 (TAFA chemokine like family member 1)
- TAFA4 (TAFA chemokine like family member 4)
- TAFA5 (TAFA chemokine like family member 5)
- TNR (tenascin R)
- TREM2 (triggering receptor expressed on myeloid cells 2)
